signal recognition particle receptor complex
Macaca mulatta, Gene Ontology annotations

A transmembrane heterodimeric protein located in the membrane of the rough endoplasmic reticulum. Both subunits contain GTPase domains with which signal recognition particle interacts. In the presence of GTP and SRP receptor, SRP is released from the ribosome-nascent chain complex.

Identifier: GO:0005785
Synonyms: SR complex
Parent terms: is a membrane protein complex; is a endoplasmic reticulum protein-containing complex; part of rough endoplasmic reticulum membrane
Aspect: cellular component
Evidence codes: IBA biological aspect of ancestor; IEA electronic annotation

Genes annotated directly (2):
- SRPRA (SRP receptor subunit alpha): part of, IEA
- SRPRB (SRP receptor subunit beta): part of, IBA
